Organism: Mus musculus
Source: miEAA, GO Annotations indirect mature

microRNAs (1):
- mmu-miR-27a-3p

microRNA set: response to silver ion (GO:0010272)
